# neuron projection morphogenesis

Organism: Homo sapiens
Source: Harmonizome dataset GO Biological Process Annotations 2023
Set type: biological process
Association: gene-biological process associations from curated gene annotations
Measurement: association by literature curation

The process in which the anatomical structures of a neuron projection are generated and organized. A neuron projection is any process extending from a neural cell, such as axons or dendrites. (Gene Ontology, GO_0048812)

Genes (147):
- ABITRAM (actin binding transcription modulator)
- ADGRB1 (adhesion G protein-coupled receptor B1)
- AFG3L2 (AFG3 like matrix AAA peptidase subunit 2)
- ALCAM (activated leukocyte cell adhesion molecule)
- ALS2 (alsin Rho guanine nucleotide exchange factor ALS2)
- ANK3 (ankyrin 3)
- ANKRD27 (ankyrin repeat domain 27)
- APBB1 (amyloid beta precursor protein binding family B member 1)
- APLP1 (amyloid beta precursor like protein 1)
- APLP2 (amyloid beta precursor like protein 2)
- APP (amyloid beta precursor protein)
- ARHGAP35 (Rho GTPase activating protein 35)
- ATL1 (atlastin GTPase 1)
- ATP7A (ATPase copper transporting alpha)
- BAIAP2 (BAR/IMD domain containing adaptor protein 2)
- BDNF (brain derived neurotrophic factor)
- BMP7 (bone morphogenetic protein 7)
- BRSK1 (BR serine/threonine kinase 1)
- BRSK2 (BR serine/threonine kinase 2)
- BTBD3 (BTB domain containing 3)
- CCK (cholecystokinin)
- CDC42 (cell division cycle 42)
- CDK5 (cyclin dependent kinase 5)
- CELSR2 (cadherin EGF LAG seven-pass G-type receptor 2)
- CNTN4 (contactin 4)
- CNTNAP1 (contactin associated protein 1)
- CNTNAP2 (contactin associated protein 2)
- CPNE1 (copine 1)
- CTNNA2 (catenin alpha 2)
- CTNNB1 (catenin beta 1)
- CTNND2 (catenin delta 2)
- CTTN (cortactin)
- DAB2IP (DAB2 interacting protein)
- DBNL (drebrin like)
- DCC (DCC netrin 1 receptor)
- DCDC2 (doublecortin domain containing 2)
- DCLK1 (doublecortin like kinase 1)
- DICER1 (dicer 1, ribonuclease III)
- DIP2A (DIP2 acetate--CoA ligase A)
- DLG4 (discs large MAGUK scaffold protein 4)
- DNM2 (dynamin 2)
- DOCK10 (dedicator of cytokinesis 10)
- DOCK7 (dedicator of cytokinesis 7)
- DRD2 (dopamine receptor D2)
- DSCAML1 (DS cell adhesion molecule like 1)
- DTNBP1 (dystrobrevin binding protein 1)
- DVL1 (dishevelled segment polarity protein 1)
- EIF2AK4 (eukaryotic translation initiation factor 2 alpha kinase 4)
- EPB41L3 (erythrocyte membrane protein band 4.1 like 3)
- EPHA4 (EPH receptor A4)
- EPHB1 (EPH receptor B1)
- EPHB2 (EPH receptor B2)
- EPHB3 (EPH receptor B3)
- FARP1 (FERM, ARH/RhoGEF and pleckstrin domain protein 1)
- FGFR2 (fibroblast growth factor receptor 2)
- FLRT1 (fibronectin leucine rich transmembrane protein 1)
- FLRT3 (fibronectin leucine rich transmembrane protein 3)
- GAS7 (growth arrest specific 7)
- GPM6A (glycoprotein M6A)
- IMPACT (impact RWD domain protein)
- IQGAP1 (IQ motif containing GTPase activating protein 1)
- ISL1 (ISL LIM homeobox 1)
- ISL2 (ISL LIM homeobox 2)
- KIF20B (kinesin family member 20B)
- KLF7 (KLF transcription factor 7)
- KLK8 (kallikrein related peptidase 8)
- LLGL1 (LLGL scribble cell polarity complex component 1)
- LRP2 (LDL receptor related protein 2)
- LRP4 (LDL receptor related protein 4)
- LRRK2 (leucine rich repeat kinase 2)
- MAP1A (microtubule associated protein 1A)
- MAP1B (microtubule associated protein 1B)
- MAP1S (microtubule associated protein 1S)
- MAP2 (microtubule associated protein 2)
- MAP4K4 (mitogen-activated protein kinase kinase kinase kinase 4)
- MAP6 (microtubule associated protein 6)
- MAPK8IP2 (mitogen-activated protein kinase 8 interacting protein 2)
- MEF2A (myocyte enhancer factor 2A)
- MINK1 (misshapen like kinase 1)
- MNX1 (motor neuron and pancreas homeobox 1)
- MYO16 (myosin XVI)
- NBL1 (NBL1, DAN family BMP antagonist)
- NCKAP1 (NCK associated protein 1)
- NCKAP1L (NCK associated protein 1 like)
- NEFH (neurofilament heavy chain)
- NGF (nerve growth factor)
- NLGN1 (neuroligin 1)
- NOL3 (nucleolar protein 3)
- NRCAM (neuronal cell adhesion molecule)
- NRN1 (neuritin 1)
- NRN1L (neuritin 1 like)
- NTF3 (neurotrophin 3)
- NTF4 (neurotrophin 4)
- NTNG1 (netrin G1)
- NTNG2 (netrin G2)
- NYAP1 (neuronal tyrosine phosphorylated phosphoinositide-3-kinase adaptor 1)
- NYAP2 (neuronal tyrosine-phosphorylated phosphoinositide-3-kinase adaptor 2)
- PACSIN1 (protein kinase C and casein kinase substrate in neurons 1)
- PAK1 (p21 (RAC1) activated kinase 1)
- PAK3 (p21 (RAC1) activated kinase 3)
- PARD3 (par-3 family cell polarity regulator)
- PARD6B (par-6 family cell polarity regulator beta)
- PAX2 (paired box 2)
- PLPPR4 (phospholipid phosphatase related 4)
- PLXNA3 (plexin A3)
- PLXNB1 (plexin B1)
- POU4F1 (POU class 4 homeobox 1)
- PTEN (phosphatase and tensin homolog)
- RAB10 (RAB10, member RAS oncogene family)
- RAB3A (RAB3A, member RAS oncogene family)
- RAB8A (RAB8A, member RAS oncogene family)
- ROCK1 (Rho associated coiled-coil containing protein kinase 1)
- RYK (receptor like tyrosine kinase)
- S100A6 (S100 calcium binding protein A6)
- S100B (S100 calcium binding protein B)
- SDC2 (syndecan 2)
- SGK1 (serum/glucocorticoid regulated kinase 1)
- SHANK1 (SH3 and multiple ankyrin repeat domains 1)
- SHANK3 (SH3 and multiple ankyrin repeat domains 3)
- SHTN1 (shootin 1)
- SLC39A12 (solute carrier family 39 member 12)
- SLC9A6 (solute carrier family 9 member A6)
- SLITRK1 (SLIT and NTRK like family member 1)
- SLITRK2 (SLIT and NTRK like family member 2)
- SLITRK3 (SLIT and NTRK like family member 3)
- SLITRK4 (SLIT and NTRK like family member 4)
- SLITRK5 (SLIT and NTRK like family member 5)
- SLITRK6 (SLIT and NTRK like family member 6)
- SPACDR (sperm acrosome developmental regulator)
- SPAG6 (sperm associated antigen 6)
- SPTBN4 (spectrin beta, non-erythrocytic 4)
- SRGAP3 (SLIT-ROBO Rho GTPase activating protein 3)
- SSNA1 (SS nuclear autoantigen 1)
- TAOK2 (TAO kinase 2)
- TAOK3 (TAO kinase 3)
- TMEM106B (transmembrane protein 106B)
- TNIK (TRAF2 and NCK interacting kinase)
- TNN (tenascin N)
- TRIM46 (tripartite motif containing 46)
- TRIO (trio Rho guanine nucleotide exchange factor)
- TUNAR (transmembrane neural differentiation associated intracellular calcium regulator)
- UBB (ubiquitin B)
- WASL (WASP like actin nucleation promoting factor)
- WNT7A (Wnt family member 7A)
- ZDHHC17 (zDHHC palmitoyltransferase 17)
- ZNF335 (zinc finger protein 335)
- ZNF365 (zinc finger protein 365)

Link: http://amigo.geneontology.org/amigo/term/GO_0048812
